Organism: Homo sapiens
Source: Enrichr library GeDiPNet 2023
Set type: genes associated with a disease
Resource: http://gedipnet.bicnirrh.res.in/

Genes (47):
- ABCC4 (ATP binding cassette subfamily C member 4 (PEL blood group))
- OTC (ornithine transcarbamylase)
- AGT (angiotensinogen)
- SORL1 (sortilin related receptor 1)
- BCHE (butyrylcholinesterase)
- COMT (catechol-O-methyltransferase)
- GSK3B (glycogen synthase kinase 3 beta)
- ZNF41 (zinc finger protein 41)
- PICALM (phosphatidylinositol binding clathrin assembly protein)
- TSC1 (TSC complex subunit 1)
- SLC4A10 (solute carrier family 4 member 10)
- RAB40AL (RAB40A like)
- MAOA (monoamine oxidase A)
- NECTIN2 (nectin cell adhesion molecule 2)
- EIF2S1 (eukaryotic translation initiation factor 2 subunit alpha)
- FGF14 (fibroblast growth factor 14)
- SLC6A4 (solute carrier family 6 member 4)
- AFF4 (ALF transcription elongation factor 4)
- DRD3 (dopamine receptor D3)
- VIP (vasoactive intestinal peptide)
- FOSB (FosB proto-oncogene, AP-1 transcription factor subunit)
- SMAD4 (SMAD family member 4)
- OXTR (oxytocin receptor)
- APP (amyloid beta precursor protein)
- CLU (clusterin)
- MET (MET proto-oncogene, receptor tyrosine kinase)
- IGF2 (insulin like growth factor 2)
- SLC1A1 (solute carrier family 1 member 1)
- CR1 (complement C3b/C4b receptor 1 (Knops blood group))
- TAFA2 (TAFA chemokine like family member 2)
- EPO (erythropoietin)
- PALM2AKAP2 (PALM2 and AKAP2 fusion)
- SLC10A2 (solute carrier family 10 member 2)
- CACNA1C (calcium voltage-gated channel subunit alpha1 C)
- BIN1 (bridging integrator 1)
- SLC51A (solute carrier family 51 member A)
- MAPT (microtubule associated protein tau)
- FMR1 (fragile X messenger ribonucleoprotein 1)
- DRD2 (dopamine receptor D2)
- SLC51B (SLC51 subunit beta)
- APOE (apolipoprotein E)
- PTGS2 (prostaglandin-endoperoxide synthase 2)
- NR0B2 (nuclear receptor subfamily 0 group B member 2)
- PSEN1 (presenilin 1)
- LAMB2 (laminin subunit beta 2)
- CDK5R1 (cyclin dependent kinase 5 regulatory subunit 1)
- CRH (corticotropin releasing hormone)

Set: Cognitive Disorder
